B-Cell Mediated IgE Production in Asthma
Homo sapiens, Enrichr library Elsevier Pathway Collection

Set type: genes taking part in a curated pathway
Resource: http://www.transgene.ru/disease-pathways/

Genes (31):
AICDA, AKT1, CD40, CD40LG, CD79A, CD79B, HOXC4, IL13, IL13RA1, IL2RG, IL4, IL4R, JAK1, JAK3, LYN, MAP3K14, MAP3K7, MAP3K8, NFKBIA, PDPK1, PIK3AP1, STAT6, SYK, TNFRSF13B, TNFRSF13C,
TNFRSF17, TNFSF13, TNFSF13B, TRAF2, TRAF3, TRAF6
